microRNA set: GO0005581 collagen
Species: Homo sapiens
Database: miEAA, miRWalk GO mature

microRNAs (31):
- hsa-let-7b-5p
- hsa-let-7f-5p
- hsa-miR-1-3p
- hsa-miR-106b-5p
- hsa-miR-10a-5p
- hsa-miR-10b-5p
- hsa-miR-124-3p
- hsa-miR-125a-5p
- hsa-miR-130b-3p
- hsa-miR-148b-3p
- hsa-miR-16-5p
- hsa-miR-181a-5p
- hsa-miR-186-5p
- hsa-miR-1914-3p
- hsa-miR-192-5p
- hsa-miR-193b-3p
- hsa-miR-19b-3p
- hsa-miR-215-5p
- hsa-miR-26b-5p
- hsa-miR-29a-3p
- hsa-miR-29c-3p
- hsa-miR-324-5p
- hsa-miR-335-5p
- hsa-miR-3928-3p
- hsa-miR-615-3p
- hsa-miR-7-5p
- hsa-miR-877-3p
- hsa-miR-9-5p
- hsa-miR-92a-3p
- hsa-miR-93-5p
- hsa-miR-98-5p
